thyrotropin-releasing hormone receptor activity
Xenopus laevis, Gene Ontology annotations

Combining with thyrotropin-releasing hormone to initiate a change in cell activity.

Identifier: GO:0004997
Parent terms: is a G protein-coupled receptor activity
Aspect: molecular function
Evidence codes: IEA electronic annotation

Genes annotated directly: enables, IEA (4):
trhr.S, trhr2.L, trhr3.S, trhr.L
